Organism: Canis lupus familiaris
Source: Gene Ontology annotations
Aspect: molecular function
Evidence codes: IBA biological aspect of ancestor; IEA electronic annotation

Genes annotated directly (3):
- A0A8I3NAZ1: enables, IEA
- NPR2: enables, IEA
- A0A8I3NGE7: enables, IEA

Genes annotated directly: enables, IBA; IEA (4):
- GUCY2F (guanylate cyclase 2F, retinal)
- GUCY2C (guanylate cyclase 2C)
- GUCY2D (guanylate cyclase 2D, retinal)
- NPR1

Further genes annotated to more specific terms (105):
- NMUR2
- GPR143
- NMBR
- GIPR
- GPR37
- BDKRB2
- CALCR
- HCRTR1
- ADCYAP1R1
- LOC106559928 (uncharacterized LOC106559928)
- EDNRB
- GPR150
- GPR171
- GPR84
- AVPR2
- AVPR1A
- SSTR1
- SSTR5
- VIPR1
- GHRHR
- AGTR2
- GLP1R
- NPR3
- MC3R
- MC5R
- MC1R
- BDKRB1
- PROKR2
- BRS3
- LTB4R2
- NTSR1
- CCKAR
- MLNR
- MCHR2
- SCTR
- OXTR
- PTH2R
- MC4R
- F2RL1
- FPR2
- NPFFR2
- INPP5K (inositol polyphosphate-5-phosphatase K)
- NLRP6 (NLR family pyrin domain containing 6)
- OPRD1
- MAS1
- HCRTR2
- AGTR1
- NPY5R
- CALCRL
- F2RL2
- AVPR1B
- P2RY8
- MC2R
- FSHR
- TACR2
- S1PR2
- TACR3
- RXFP3
- RXFP1
- UTS2R
- NPFFR1
- QRFPR
- NPY2R
- LGR6
- LGR4
- LGR5
- CCKBR
- NPSR1
- GPR83
- SSTR2
- OGFRL1
- SSTR3
- PROKR1
- CRHR1
- CRHR2
- EDNRA
- OPRK1
- CYSLTR1
- NMUR1
- OPRM1
- NPBWR1
- KISS1R
- NPY1R
- GPR139
- GAL (galanin and GMAP prepropeptide)
- GRPR
- GCGR
- CYSLTR2
- RAMP1
- TSHR
- NTSR2
- GALR3
- VIPR2
- GALR2
- GLP2R
- F2RL3
- PTH1R
- GPR37L1
- RXFP2
- TACR1
- NPY4R
- PRLHR
- LHCGR
- OGFR
- F2R

GO term: peptide receptor activity
Combining with an extracellular or intracellular peptide to initiate a change in cell activity.
Identifier: GO:0001653
Parent terms: is a signaling receptor activity
Child terms with annotated genes: G protein-coupled peptide receptor activity (102); natriuretic peptide receptor activity (2); opioid growth factor receptor activity (2)
